# PMC7367319-12864 2020 6855 MOESM1 ESM.xls-FvsS Deg Up-Gene Name

Organism: Homo sapiens
Source: Enrichr library Rummagene signatures
Set type: gene sets mined from supplementary tables of open-access papers
Resource: https://rummagene.com/

Labelled up (164):
ADAM12, PCDH11Y, SBK2, CD200R1L, CCDC33, CAPN9, FDPS, RFLNA, SYNDIG1L, ID1, TRPC6, CCN1, SLC37A2, EMP1, GBX2, TPM4, CCL4L2, CERS6, PCDH20, MFAP5, EGR4, PCDH11X, STEAP1B, P2RX2, GDF6,
SLC30A10, ACSBG2, GK5, SEMA3D, HAPLN1, CDO1, PYCR1, GALC, STARD4, MIOX, MMP13, ASNS, HSD3B2, HSD3B1, ZSWIM6, CFL2, LRP8, MYOF, C1QTNF12, TRPC7, IGF2, FAP, FLVCR1, MYL4, TNFAIP6,
CAPN2, FNDC1, RGCC, LBX2, SPTSSB, TNFRSF8, TAGLN, INHA, MMP1, H1-0, NUAK2, FRMPD1, ADORA1, PAQR9, NOX1, NABP1, PRRX2, ANXA13, CCL4, RASL11A, ELAVL4, ACTC1, HIVEP3, HOXA1, NR5A2,
CNN2, SLC7A3, ASPHD2, PLA2G4F, ADM2, NKAIN1, GLIS1, LRRN4, MFSD2B, CEL, THBS1, FHIP1A, KLHDC8A, SNAI1, RAB7B, UMOD, CCL4L1, STEAP1, PPP1R3C, ABHD3, HSPB7, E2F7, LGALS1, HAS2, ACTA2,
RBP7, NCS1, SPTBN5, SHISA3, PRG4, PCOLCE2, SV2C, MAT1A, EPHA2, ADAMTS17, ACKR4, DUSP4, UPP1, FABP5, NPM3, NR1H4, TUBB2A, RASD1, SFRP4, LAMP5, TPM1, GLIS3, GATA5, GJD2, DLK2,
INHBA, FABP5P3, KCNK15, EDA2R, LCAT, BMPER, SERPINB1, ADGRG2, PDPN, ESRRB, HTR2A, GCG, TYRP1, COL8A1, METTL18, ACTG2, AMD1, SLC17A9, SFN, NPC2, GDF10, GPR132, MAP7D2, DMRT2, MBOAT1,
UBASH3B, SELE, PLA2G3, BDNF, CLXN, ACTA1, SMOC1, PRRT3, CD200R1, NPR3, CSRP2, PLEKHA6, ATOH8, ETV4

Study: PMC7367319
